# edematous embryo

Organism: Xenopus laevis
Source: Xenbase phenotype annotations

Abnormal accumulation of fluid in embryo.

Genes whose perturbation gives this phenotype (14):
- celf1.L (CUGBP Elav-like family member 1 L homeolog): morpholino injection PMID:27144987
- celf1.S (CUGBP Elav-like family member 1 S homeolog): morpholino injection PMID:27144987
- dnmbp.L (dynamin binding protein L homeolog): CRISPR PMID:30863317
- dnmbp.S (dynamin binding protein S homeolog): CRISPR PMID:30863317
- dyrk1a.L (dual specificity tyrosine-(Y)-phosphorylation regulated kinase 1A L homeolog): morpholino injection PMID:31263215
- dyrk1a.S (dual specificity tyrosine-(Y)-phosphorylation regulated kinase 1A S homeolog): morpholino injection PMID:31263215
- ift172.L (intraflagellar transport 172 L homeolog): CRISPR PMID:34548398
- ift80.L (intraflagellar transport 80 L homeolog): CRISPR PMID:34548398
- invs.L (inversin L homeolog): morpholino injection PMID:21059920
- invs.S (inversin S homeolog): morpholino injection PMID:21059920
- pnhd.L (pinhead L homeolog): mRNA injection PMID:14745953
- pnhd.S (pinhead S homeolog): mRNA injection PMID:14745953
- ssbp2.L (single-stranded DNA binding protein 2 L homeolog): morpholino injection PMID:37794075
- ssbp2.S (single-stranded DNA binding protein 2 S homeolog): morpholino injection PMID:37794075

Identifier: XPO:0141331
Synonyms: edema in embryo; oedema in embryo
